# Phenoxybenzamine

Organism: Homo sapiens
Source: Enrichr library IDG Drug Targets 2022
Set type: protein targets of a drug or compound
Resource: https://drugcentral.org/

Genes (14):
ADRA1A ADRA1B ADRA1D ADRA2A ADRA2B DRD1 DRD2 DRD3 DRD4 DRD5 SCN1A SCN2A SCN3A SLC22A1
